# esophagus stenosis

Organism: Mus musculus
Source: Mouse Genome Informatics, Mammalian Phenotype annotations of single-gene genotypes

abnormal narrowing or constriction of the esophagus

Genes whose perturbation gives this phenotype (3):
- Ift172 (intraflagellar transport 172): Ift172<avc1>/Ift172<avc1> PMID:21653639
- Nog (noggin): Nog<tm1Amc>/Nog<tm1Amc> PMID:17260385
- Gli2 (GLI-Kruppel family member GLI2): Gli2<tm1Alj>/Gli2<tm1Alj> PMID:9731531

Identifier: MP:0010884
Synonyms: esophageal stenosis; narrow esophagus; narrow oesophagus; oesophageal stenosis; oesophagus stenosis
Parent terms: is a abnormal esophagus morphology
